saccharopine dehydrogenase (NAD+, L-lysine-forming) activity
Homo sapiens, Gene Ontology annotations

Catalysis of the reaction: L-saccharopine + H2O + NAD+ = 2-oxoglutarate + L-lysine + H+ + NADH.

Identifier: GO:0004754
Parent terms: is a saccharopine dehydrogenase activity
Aspect: molecular function
Evidence codes: ISS sequence or structural similarity

Genes annotated directly (1):
- AASS (aminoadipate-semialdehyde synthase): enables, ISS
